[3-methyl-2-oxobutanoate dehydrogenase (lipoamide)]-phosphatase activity
Canis lupus familiaris, Gene Ontology annotations

Catalysis of the reaction: H2O + O-phospho-L-seryl-[3-methyl-2-oxobutanoate dehydrogenase] = L-seryl-[3-methyl-2-oxobutanoate dehydrogenase] + phosphate.

Identifier: GO:0047385
Synonyms: branched-chain 2-keto acid dehydrogenase phosphatase activity; branched-chain alpha-keto acid dehydrogenase phosphatase; branched-chain oxo-acid dehydrogenase phosphatase activity
Parent terms: is a phosphoprotein phosphatase activity
Aspect: molecular function
Evidence codes: IEA electronic annotation

Genes annotated directly (1):
- PPM1K (protein phosphatase, Mg2+/Mn2+ dependent 1K): enables, IEA
